Organism: Drosophila melanogaster
Source: Gene Ontology annotations
Aspect: molecular function
Evidence codes: IEA electronic annotation; ISS sequence or structural similarity

Genes annotated directly (1):
- Hacl: enables, IEA; ISS

GO term: 2-hydroxyacyl-CoA lyase activity
Catalysis of the reaction: a 2-hydroxy fatty acyl-CoA = a fatty aldehyde + formyl-CoA. The reaction acts on 2-hydroxy-3-methyl-branched fatty acyl-CoA and 2-hydroxy-long-chain fatty acyl-CoA.
Identifier: GO:0106359
Parent terms: is a aldehyde-lyase activity
